# GO0060665 regulation of branching involved in salivary gland morphogenesis by mesenchymal epithelial signaling

Organism: Mus musculus
Source: miEAA, miRWalk GO mature

microRNAs (4):
mmu-miR-155-5p, mmu-miR-24-3p, mmu-miR-31-5p, mmu-miR-449a-5p
